Gene list: Membrane Depolarization During Action Potential (GO:0086010)
Species: Homo sapiens
Database: Enrichr library GO Biological Process 2026
Set type: genes annotated to a Gene Ontology biological process
Resource: http://www.geneontology.org/

Genes (20):
- ATP1A2 (ATPase Na+/K+ transporting subunit alpha 2)
- CACNA1C (calcium voltage-gated channel subunit alpha1 C)
- CACNA1D (calcium voltage-gated channel subunit alpha1 D)
- HCN2 (hyperpolarization activated cyclic nucleotide gated potassium and sodium channel 2)
- HCN4 (hyperpolarization activated cyclic nucleotide gated potassium channel 4)
- KCNH2 (potassium voltage-gated channel subfamily H member 2)
- KCNJ2 (potassium inwardly rectifying channel subfamily J member 2)
- SCN10A (sodium voltage-gated channel alpha subunit 10)
- SCN11A (sodium voltage-gated channel alpha subunit 11)
- SCN1A (sodium voltage-gated channel alpha subunit 1)
- SCN1B (sodium voltage-gated channel beta subunit 1)
- SCN2B (sodium voltage-gated channel beta subunit 2)
- SCN3A (sodium voltage-gated channel alpha subunit 3)
- SCN3B (sodium voltage-gated channel beta subunit 3)
- SCN4B (sodium voltage-gated channel beta subunit 4)
- SCN5A (sodium voltage-gated channel alpha subunit 5)
- SCN8A (sodium voltage-gated channel alpha subunit 8)
- SCN9A (sodium voltage-gated channel alpha subunit 9)
- SLC8A1 (solute carrier family 8 member A1)
- YWHAH (tyrosine 3-monooxygenase/tryptophan 5-monooxygenase activation protein eta)
